# ARRB1 (arrestin beta 1) (part 2 of 2)

Organism: Homo sapiens
Source: TFLink, small- and large-scale evidence

Targets, continued:
MYH10 MYH9 MYL12A MYL5 MYL6B MYLIP MYNN MYO18A MYO1D MYO3A MYO5A MYO6 MYO9A MYO9B MYORG MYPOP MZF1 MZT1 MZT2B N4BP2L2 NAA15 NAA16 NAA20 NAA35 NAA38
NAA40 NAA50 NAB2 NABP1 NACA NACC1 NADK2 NAE1 NAF1 NAGK NAGLU NAGPA NAMPT NANS NAP1L1 NAP1L4 NAPA NAPB NAPEPLD NAPG NARF NARS1 NARS2 NAT10 NAV3
NAXD NBAS NBEA NBEAL2 NBL1 NBN NBPF1 NBPF3 NCAM2 NCAPD3 NCAPG NCAPG2 NCAPH2 NCBP1 NCBP2 NCBP2AS2 NCBP3 NCEH1 NCK1 NCKAP1 NCOA1 NCOA2 NCOA3 NCOA4 NCOA5
NCSTN NDC1 NDC80 NDE1 NDEL1 NDFIP1 NDOR1 NDST2 NDUFA10 NDUFA12 NDUFA13 NDUFA2 NDUFA3 NDUFA5 NDUFA6 NDUFA7 NDUFA9 NDUFAB1 NDUFAF1 NDUFAF2 NDUFAF3 NDUFAF4 NDUFAF5 NDUFAF6 NDUFB1
NDUFB10 NDUFB3 NDUFB4 NDUFB5 NDUFB6 NDUFB7 NDUFB8 NDUFB9 NDUFC1 NDUFC2 NDUFC2-KCTD14 NDUFS1 NDUFS3 NDUFS4 NDUFS5 NDUFS6 NDUFS7 NDUFV1 NDUFV2 NDUFV3 NECAP1 NECAP2 NECTIN2 NECTIN4 NEDD4L
NEDD8 NEDD8-MDP1 NEDD9 NEGR1 NEIL2 NEK1 NEK10 NEK11 NEK2 NEK4 NEK5 NEK7 NELFA NELFB NEMP1 NET1 NEURL2 NEURL4 NEXN NF1 NF2 NFAT5 NFATC2 NFATC3 NFATC4
NFE2L2 NFIA NFIB NFIL3 NFIX NFKB2 NFKBIA NFKBIB NFKBIL1 NFS1 NFU1 NFX1 NFXL1 NFYA NFYC NGDN NGLY1 NGRN NHEJ1 NHERF2 NHLRC1 NHLRC3 NHP2 NICN1 NID1
NIF3L1 NIM1K NIP7 NIPA2 NIPAL3 NIPBL NIPSNAP2 NIPSNAP3A NIT1 NKAIN4 NKAP NKAPD1 NKIRAS1 NKIRAS2 NKTR NLE1 NLGN1 NLK NMBR NMD3 NME1 NME2 NME3 NME5 NME7
NME9 NMNAT1 NMRAL1 NMRK1 NMT1 NMT2 NOA1 NOAZFP NOB1 NOC3L NOC4L NOD1 NOL11 NOL12 NOL7 NOL8 NOL9 NOLC1 NOM1 NOP10 NOP14 NOP16 NOP2 NOP58 NOP9
NOPCHAP1 NOS3 NOSIP NOTCH1 NOXO1 NPAT NPC1 NPHP1 NPHP3 NPLOC4 NPM1 NPPB NPR1 NPRL2 NPRL3 NPTN NQO2 NR1D1 NR1D2 NR1H2 NR1H3 NR2C1 NR2E1 NR2F2 NR3C1
NR3C2 NR4A3 NRBF2 NRBP1 NRDC NRF1 NRG1 NRG4 NRGN NRIP1 NRM NRN1L NSA2 NSFL1C NSG2 NSL1 NSMCE1 NSMCE2 NSMCE3 NSRP1 NSUN3 NSUN4 NSUN5 NSUN6 NT5C2
NT5C3A NT5DC1 NT5DC3 NTAN1 NTHL1 NTMT1 NTPCR NUBPL NUCB2 NUDCD1 NUDCD2 NUDCD3 NUDT15 NUDT17 NUDT19 NUDT3 NUDT4 NUDT4B NUDT5 NUDT7 NUDT9 NUF2 NUFIP1 NUFIP2 NUMA1
NUP107 NUP133 NUP153 NUP155 NUP160 NUP188 NUP205 NUP214 NUP37 NUP42 NUP43 NUP50 NUP54 NUP58 NUP62 NUP85 NUP88 NUP93 NUPR1 NUS1 NUSAP1 NUTF2 NUTM1 NVL NWD1
NXN OARD1 OAS3 OASL OAT OAZ2 OAZ3 OBI1 OCC1 OCEL1 OCIAD1 OCLN ODAD1 ODAD3 ODAD4 ODC1 ODF2L ODR4 OFD1 OGA OGDH OGFOD1 OGFOD2 OGFOD3 OIP5
OLA1 OLFM1 OLFML3 OMA1 OPA1 OPA3 OR51D1 OR51E2 OR9G1 ORAI1 ORAI2 ORC4 ORC5 ORMDL1 ORMDL3 OS9 OSBP2 OSBPL10 OSBPL11 OSBPL1A OSBPL6 OSBPL7 OSBPL8 OSBPL9 OSCAR
OSCP1 OSER1 OSGEP OSGEPL1 OSMR OSR2 OST4 OSTF1 OSTM1 OTOA OTUD1 OTUD3 OTUD4 OTUD6B OTUD7B OTULIN OVCA2 OVCH1 OVOL2 OXA1L OXCT1 OXNAD1 OXSM OXSR1 P3H1
P3H4 P4HA1 P4HTM PA2G4 PAAF1 PAAT PABIR1 PABIR2 PABPC4 PABPC5 PABPN1 PACRG PAF1 PAFAH1B1 PAFAH1B2 PAFAH2 PAGR1 PAICS PAIP2 PAIP2B PAK1 PAK1IP1 PAK2 PALB2 PALLD
PALM2AKAP2 PALMD PAM16 PAN3 PANK3 PAPOLA PAQR3 PAQR9 PARD6B PARK7 PARL PARM1 PARN PARP1 PARP11 PARP2 PARP3 PARP4 PARP6 PARP9 PARPBP PATJ PATL1 PATL2 PAXIP1
PBK PBRM1 PBX1 PBX3 PC PCBD2 PCBP2 PCBP4 PCCA PCCB PCDH1 PCDH9 PCDHGC3 PCF11 PCGF1 PCGF3 PCID2 PCIF1 PCLAF PCLO PCM1 PCMT1 PCMTD1 PCNA PCNP
PCNX4 PCSK1 PCSK2 PCYT1A PDAP1 PDCD10 PDCD11 PDCD2 PDCD2L PDCD4 PDCD6 PDCD6IP PDCD7 PDCL3 PDE11A PDE12 PDE3B PDE4A PDE4D PDE6D PDE7A PDE8A PDE9A PDF PDHB
PDHX PDIA4 PDIA5 PDIA6 PDIK1L PDK2 PDK4 PDLIM5 PDRG1 PDS5A PDS5B PDSS2 PDXDC1 PDXK PDZD8 PEAK1 PEBP1 PEBP4 PECR PELI1 PELP1 PEMT PEPD PER1 PES1
PET100 PET117 PEX1 PEX10 PEX11B PEX11G PEX12 PEX13 PEX14 PEX2 PEX26 PEX3 PEX39 PEX5 PEX6 PFAS PFDN1 PFDN5 PFKFB4 PFKM PFN3 PFN4 PGAM1 PGAM5 PGAP1
PGBD2 PGBD3 PGBD4 PGD PGK1 PGLS PGLYRP2 PGM1 PGM2 PGM2L1 PGM3 PGRMC2 PGS1 PHACTR4 PHAF1 PHAX PHB1 PHB2 PHC1 PHC2 PHC3 PHETA1 PHF1 PHF10 PHF12
PHF13 PHF14 PHF19 PHF20 PHF21A PHF5A PHF7 PHF8 PHGDH PHIP PHKG1 PHKG2 PHLDA3 PHLPP1 PHOSPHO2 PHPT1 PHRF1 PHTF1 PHTF2 PHYH PHYHIPL PI4K2A PI4K2B PI4KA PIAS1
PIAS4 PIBF1 PICALM PIDD1 PIERCE2 PIF1 PIGA PIGB PIGBOS1 PIGC PIGF PIGG PIGH PIGK PIGL PIGM PIGN PIGO PIGP PIGQ PIGT PIGU PIGY PIH1D1 PIH1D2
PIK3C2A PIK3C2B PIK3CA PIK3CB PIK3R1 PIK3R2 PIK3R3 PIK3R4 PIKFYVE PIM1 PIMREG PIN1 PINK1 PINLYP PINX1 PIP4K2B PIP4P2 PIP5K1B PIPOX PISD PITPNA PITPNB PITPNC1 PITRM1 PJA2
PJVK PKD1 PKD1L3 PKIB PKIG PKM PKN2 PKNOX1 PKP1 PKP2 PLA2G12A PLA2G15 PLA2G6 PLAA PLAC8 PLAG1 PLAGL2 PLCB1 PLCG2 PLCH1 PLCXD2 PLD1 PLD3 PLD6 PLEC
PLEKHA1 PLEKHA3 PLEKHA6 PLEKHA8 PLEKHF2 PLEKHH1 PLEKHH2 PLEKHM3 PLIN1 PLIN3 PLK2 PLK3 PLPBP PLPP1 PLPP3 PLPP5 PLPP6 PLRG1 PLS1 PLSCR1 PLSCR2 PLSCR4 PLXDC1 PLXNB3 PM20D1
PM20D2 PMAIP1 PML PMM1 PMM2 PMP22 PMPCB PMS1 PNISR PNN PNP PNPLA6 PNPLA7 PNPLA8 PNPT1 PNRC1 POC1A POC1B POC5 POFUT1 POFUT2 POGK POGLUT1 POLA1 POLA2
POLB POLD1 POLD3 POLDIP2 POLDIP3 POLE POLE2 POLE3 POLG POLG2 POLH POLI POLK POLL POLM POLN POLQ POLR1B POLR1F POLR1H POLR2A POLR2B POLR2C POLR2E POLR2F
POLR2G POLR2H POLR2I POLR2K POLR2M POLR3A POLR3B POLR3C POLR3D POLR3E POLR3F POLR3G POLR3GL POLR3K POLRMT POM121 POM121C POM121L2 POMGNT2 POMK POMP POMT1 POMT2 PON2 PON3
POP1 POP4 POP7 POR POT1 POTEH POU2AF3 POU2F1 POU6F1 PPA1 PPA2 PPAN PPARD PPARGC1B PPAT PPCDC PPFIA1 PPFIA3 PPFIA4 PPHLN1 PPIA PPIB PPID PPIF PPIG
PPIH PPIL2 PPIL3 PPIL4 PPIP5K2 PPM1A PPM1B PPM1D PPM1E PPM1G PPM1H PPM1K PPM1L PPME1 PPOX PPP1CB PPP1R10 PPP1R11 PPP1R12A PPP1R12C PPP1R13B PPP1R14B PPP1R15A PPP1R15B PPP1R1B
PPP1R2 PPP1R21 PPP1R35 PPP1R37 PPP1R3C PPP1R3D PPP1R42 PPP1R8 PPP1R9B PPP2CA PPP2CB PPP2R1A PPP2R2A PPP2R3A PPP2R3B PPP2R3C PPP2R5A PPP2R5E PPP3CA PPP3CB PPP3CC PPP4R1 PPP4R2 PPP4R3A PPP4R3B
PPP5D1P PPP6C PPP6R1 PPRC1 PPT1 PPT2 PPTC7 PPWD1 PRADC1 PRAF2 PRCC PRCP PRDM2 PRDM4 PRDX1 PRDX2 PRDX3 PRDX6 PRELID3A PRELP PREPL PRH1 PRICKLE1 PRIM1 PRIM2
PRIMPOL PRKAA1 PRKAB1 PRKAB2 PRKACA PRKACB PRKAR2A PRKCD PRKCE PRKCH PRKCI PRKCSH PRKCZ PRKD3 PRKDC PRKN PRKRA PRKRIP1 PRMT2 PRMT3 PRMT5 PRMT7 PRMT9 PROKR1 PRORP
PROS1 PROSER1 PROSER2 PRP4K PRPF18 PRPF31 PRPF38B PRPF39 PRPF4 PRPF40A PRPF6 PRPS2 PRPSAP2 PRR11 PRR13 PRR14 PRR15 PRR16 PRR29 PRR3 PRR4 PRRC1 PRRC2B PRRC2C PRRG2
PRRT1 PRRT1B PRSS2 PRSS51 PRUNE1 PRXL2B PSAP PSCA PSD PSEN1 PSIP1 PSMA1 PSMA3 PSMA4 PSMA5 PSMB1 PSMB3 PSMB4 PSMB6 PSMB7 PSMC1 PSMC2 PSMC3 PSMC4 PSMC6
PSMD1 PSMD10 PSMD11 PSMD12 PSMD13 PSMD14 PSMD3 PSMD4 PSMD5 PSMD6 PSMD7 PSMD8 PSMD9 PSME2 PSME3 PSME4 PSMF1 PSMG1 PSMG2 PSMG3 PSMG4 PSPC1 PSPH PSRC1 PSTK
PSTPIP2 PTAR1 PTBP1 PTBP2 PTBP3 PTCD1 PTCD2 PTCD3 PTCH1 PTDSS1 PTDSS2 PTEN PTGER4 PTGES3 PTGES3L PTGFRN PTGR1 PTGR2 PTGS2 PTK2 PTK2B PTP4A2 PTPA PTPDC1 PTPN1
PTPN11 PTPN12 PTPN13 PTPN2 PTPN21 PTPN23 PTPN4 PTPN6 PTPRB PTPRD PTPRU PTRH2 PTRHD1 PTS PTTG1 PTTG1IP PUM1 PUM3 PURA PURB PURG PUS1 PUS10 PUS3 PUS7L
PUSL1 PWP1 PXK PXMP2 PXMP4 PXN PYCR2 PYCR3 PYGO2 PYROXD1 PYURF QNG1 QRICH1 QTMAN QTRT1 QTRT2 R3HCC1 R3HCC1L R3HDM2 RAB10 RAB11A RAB12 RAB13 RAB14 RAB18
RAB19 RAB1A RAB20 RAB21 RAB22A RAB27A RAB27B RAB2B RAB30 RAB32 RAB37 RAB3C RAB3D RAB3GAP2 RAB3IL1 RAB40B RAB40C RAB5A RAB5C RAB5IF RAB6A RAB8A RAB9A RABEP1 RABEP2
RABGAP1 RABGAP1L RABGEF1 RABGGTA RABGGTB RABIF RABL3 RAC1 RAC3 RACGAP1 RAD1 RAD18 RAD21 RAD23A RAD23B RAD50 RAD51 RAD51AP1 RAD51C RAD52 RAD54L RAD9A RADIL RAET1E RAF1
RAG1 RALA RALGAPA1 RALGAPA2 RALGAPB RALGDS RALGPS2 RALY RAMAC RAMP1 RAN RANBP1 RANBP10 RANBP17 RANBP2 RANBP3 RANBP6 RANGAP1 RAP1B RAP1GDS1 RAP2A RAP2B RAPGEF6 RAPGEFL1 RARS1
RASA1 RASD1 RASEF RASGRP3 RASL11A RASSF1 RASSF6 RAVER1 RB1CC1 RBAK RBAK-RBAKDN RBBP4 RBBP5 RBBP6 RBBP8 RBBP9 RBFA RBFOX2 RBIS RBKS RBL2 RBM12 RBM12B RBM14 RBM15B
RBM17 RBM18 RBM19 RBM22 RBM25 RBM27 RBM28 RBM33 RBM39 RBM4 RBM42 RBM45 RBM48 RBM4B RBM5 RBM6 RBM7 RBM8A RBMXL1 RBPJ RBSN RBX1 RC3H1 RC3H2 RCBTB2
RCC2 RCE1 RCHY1 RCN1 RCN2 RDH11 RDH14 RDM1 RDX RECQL RECQL5 REEP4 REL RELB RELCH RELL1 RELN RELT REPS1 RER1 RERE RESF1 RETREG2 RETSAT REV1
REXO2 REXO4 REXO5 RFC1 RFC2 RFC3 RFC4 RFC5 RFESD RFFL RFK RFPL2 RFPL3 RFT1 RFX2 RFX3 RFXANK RGL1 RGS10 RGS16 RGS2 RGS3 RGS5 RGS9 RHBDD1
RHBDD2 RHBDD3 RHBDL2 RHCE RHEB RHEBL1 RHOA RHOF RHOT2 RIBC2 RIC1 RIC3 RIC8A RIC8B RIDA RIF1 RIGI RIMKLB RIMOC1 RINT1 RIOK1 RIOK2 RIOK3 RIOX1 RIOX2
RIPK2 RIT1 RITA1 RLF RLIG1 RLIM RMC1 RMDN1 RMDN3 RMI1 RMND1 RMND5B RNASEH1 RNASEK RNASEK-C17orf49 RNASEL RNASET2 RNF103 RNF11 RNF111 RNF115 RNF121 RNF122 RNF123 RNF13
RNF130 RNF135 RNF139 RNF14 RNF141 RNF144A RNF144B RNF146 RNF149 RNF166 RNF167 RNF168 RNF170 RNF185 RNF187 RNF19A RNF19B RNF215 RNF216 RNF223 RNF31 RNF32 RNF34 RNF43 RNF5
RNF6 RNF7 RNF8 RNFT1 RNFT2 RNGTT RNMT RNPEP RNPS1 RO60 ROCK1 ROPN1L ROR1 RORC RPA1 RPA2 RPA3 RPAP1 RPAP2 RPAP3 RPF2 RPGR RPGRIP1L RPIA RPL10
RPL10A RPL11 RPL12 RPL13 RPL13A RPL14 RPL15 RPL18 RPL18A RPL21 RPL22 RPL22L1 RPL24 RPL26 RPL26L1 RPL27 RPL27A RPL28 RPL29 RPL3 RPL31 RPL32 RPL34 RPL35A RPL36
RPL36A RPL36A-HNRNPH2 RPL36AL RPL37 RPL37A RPL38 RPL3L RPL5 RPL6 RPL7L1 RPL8 RPL9 RPLP0 RPLP1 RPLP2 RPN1 RPP14 RPP25L RPP30 RPP40 RPRD1A RPRD1B RPRM RPS10 RPS10-NUDT3
RPS11 RPS12 RPS13 RPS15 RPS15A RPS16 RPS17 RPS18 RPS20 RPS21 RPS24 RPS25 RPS26 RPS27 RPS27A RPS28 RPS29 RPS3 RPS3A RPS6 RPS6KA2 RPS6KA5 RPS6KB1 RPS6KB2 RPS7
RPS8 RPS9 RPTOR RPUSD2 RPUSD3 RPUSD4 RRAGA RRAGC RRAS RRM1 RRM2 RRM2B RRN3 RRP1 RRP12 RRP15 RRP1B RRP36 RRP8 RRP9 RRS1 RSBN1 RSBN1L RSF1 RSL1D1
RSL24D1 RSPH1 RSPH14 RSPH3 RSPH4A RSPH9 RSRC1 RSRC2 RSRP1 RSU1 RTCA RTEL1 RTEL1-TNFRSF6B RTF2 RTKN2 RTL10 RTL8C RTN1 RTN3 RTN4 RTRAF RTTN RUBCN RUFY1 RUFY2
RUNDC1 RUNX1 RUSF1 RWDD1 RWDD2A RWDD2B RWDD3 RWDD4 RXYLT1 RYK S100A1 S100A11 S100A13 S100PBP S1PR1 SAAL1 SACM1L SACS SAE1 SAFB SAFB2 SAMD10 SAMD15 SAMD4A SAMD4B
SAMD8 SAMHD1 SAMM50 SAMTOR SANBR SAP18 SAP30 SAR1A SAR1B SARAF SARM1 SARS2 SART1 SART3 SASS6 SATB1 SAV1 SAXO1 SAXO5 SAYSD1 SCAF1 SCAF11 SCAF8 SCAI SCAMP1
SCAMP3 SCAMP4 SCAND1 SCAP SCAPER SCARB2 SCCPDH SCFD1 SCFD2 SCGB2A2 SCGB2B2 SCLT1 SCN5A SCNM1 SCNN1G SCO1 SCO2 SCP2 SCPEP1 SCRN3 SDAD1 SDC2 SDCBP SDE2 SDF2
SDF2L1 SDHA SDHAF1 SDHAF2 SDHAF3 SDHAF4 SDHB SDHC SDHD SDK1 SDR39U1 SDR42E1 SDSL SEC11A SEC11C SEC13 SEC14L1 SEC14L5 SEC16B SEC22A SEC22B SEC22C SEC23A SEC23B SEC23IP
SEC24A SEC24C SEC31A SEC61A1 SEC61A2 SEC61B SEC61G SEC62 SEC63 SECISBP2 SECISBP2L SEH1L SEL1L SELENOF SELENOH SELENOI SELENOK SELENOM SELENOS SELENOT SEM1 SEMA3B SEMA3C SEMA3D SEMA3E
SEMA4B SEMA6A SENP1 SENP2 SENP3 SENP5 SENP8 SEPSECS SEPTIN10 SEPTIN11 SEPTIN2 SEPTIN7 SERAC1 SERBP1 SERF2 SERHL2 SERINC3 SERINC4 SERINC5 SERP1 SERPIND1 SERPINE1 SERPINI1 SERTAD1 SERTAD2
SERTAD3 SESN1 SETD1A SETD3 SETD5 SETD9 SETDB1 SETDB2 SETMAR SETX SF1 SF3A1 SF3A2 SF3A3 SF3B1 SF3B2 SF3B3 SF3B4 SF3B5 SF3B6 SFI1 SFPQ SFR1 SFSWAP SFT2D1
SFT2D2 SFXN2 SGCB SGF29 SGK3 SGMS1 SGMS2 SGO1 SGO2 SGPP1 SGSM2 SGSM3 SGTA SH2B1 SH2D3C SH2D4B SH2D6 SH3BP5L SH3GL1 SH3GLB1 SH3RF1 SH3RF3 SH3YL1 SHARPIN SHB
SHC2 SHC4 SHFL SHISA2 SHLD3 SHMT1 SHPK SHPRH SHROOM3 SIAH1 SIAH2 SIDT2 SIGMAR1 SIK2 SIKE1 SIL1 SIPA1L1 SIPA1L3 SIRAL1 SIRAL2 SIRT1 SIRT2 SIRT3 SIRT4 SIRT5
SIRT6 SIX1 SIX5 SKA1 SKA2 SKA3 SKIC3 SKIC8 SKIL SKP2 SLAIN1 SLAIN2 SLBP SLC10A7 SLC11A1 SLC11A2 SLC12A2 SLC12A6 SLC14A2 SLC15A4 SLC16A1 SLC16A10 SLC16A13 SLC16A7 SLC17A5
SLC17A7 SLC19A2 SLC1A3 SLC20A1 SLC20A2 SLC22A17 SLC22A2 SLC22A23 SLC24A1 SLC25A11 SLC25A12 SLC25A13 SLC25A16 SLC25A18 SLC25A19 SLC25A20 SLC25A21 SLC25A24 SLC25A26 SLC25A29 SLC25A3 SLC25A30 SLC25A32 SLC25A33 SLC25A35
SLC25A36 SLC25A39 SLC25A4 SLC25A40 SLC25A45 SLC25A51 SLC26A1 SLC26A2 SLC26A5 SLC27A1 SLC27A4 SLC27A5 SLC29A2 SLC2A1 SLC2A11 SLC2A13 SLC2A4RG SLC30A5 SLC30A6 SLC30A7 SLC30A9 SLC31A1 SLC33A1 SLC35A1 SLC35A3
SLC35A5 SLC35B1 SLC35B3 SLC35B4 SLC35D1 SLC35D2 SLC35E1 SLC35E2B SLC35E3 SLC35E4 SLC35F5 SLC35G1 SLC36A1 SLC37A2 SLC37A3 SLC38A1 SLC38A10 SLC38A11 SLC38A6 SLC38A7 SLC39A10 SLC39A11 SLC39A13 SLC39A6 SLC39A8
SLC3A2 SLC43A1 SLC44A1 SLC44A2 SLC44A4 SLC46A3 SLC4A1AP SLC4A7 SLC52A3 SLC5A1 SLC5A3 SLC60A1 SLC60A2 SLC66A1LP SLC6A6 SLC71A1 SLC7A11 SLC7A6OS SLC7A7 SLC9A1 SLC9B1 SLC9D1 SLF1 SLIRP SLITRK5
SLK SLMAP SLTM SLU7 SLX4IP SLX9 SMAD2 SMAD4 SMAD5 SMAP1 SMARCA2 SMARCA4 SMARCA5 SMARCAD1 SMARCC1 SMARCC2 SMARCD2 SMARCD3 SMC1B SMC2 SMC3 SMC4 SMC5 SMCHD1 SMCO4
SMDT1 SMG1 SMG5 SMG6 SMG7 SMG8 SMG9 SMIM12 SMIM13 SMIM14 SMIM15 SMIM26 SMIM29 SMIM30 SMIM8 SMNDC1 SMPD1 SMPD4 SMTN SMU1 SMURF1 SMYD4 SNAI1 SNAI2 SNAP23
SNAP29 SNAP47 SNAPC1 SNAPC2 SNAPC3 SNAPC4 SNAPC5 SND1 SNF8 SNPH SNRK SNRNP200 SNRNP25 SNRNP40 SNRNP48 SNRNP70 SNRPA1 SNRPB SNRPB2 SNRPC SNRPD1 SNRPD3 SNRPE SNRPF SNRPN
SNU13 SNUPN SNURF SNX1 SNX10 SNX11 SNX13 SNX14 SNX15 SNX17 SNX18 SNX19 SNX2 SNX27 SNX3 SNX30 SNX33 SNX4 SNX5 SNX6 SNX8 SOAT1 SOCS2 SOCS3 SOCS4
SOCS5 SOD1 SOD2 SOD3 SORBS2 SORD SORT1 SOS1 SOWAHC SOX12 SOX5 SOX7 SP1 SP100 SP3 SP4 SPACA5 SPACDR SPAG1 SPAG16 SPAG5 SPAG7 SPAG9 SPARCL1 SPART
SPAST SPATA1 SPATA17 SPATA2 SPATA20 SPATA4 SPATA7 SPCS2 SPCS3 SPDL1 SPECC1 SPECC1L SPEF2 SPEN SPG11 SPG21 SPG7 SPHK2 SPICE1 SPIN1 SPIN2B SPINT2 SPIRE2 SPNS1 SPOCK1
SPOP SPOPL SPOUT1 SPPL2A SPPL2B SPPL3 SPRING SPRTN SPRY1 SPRY2 SPRY4 SPRYD4 SPRYD7 SPSB2 SPTAN1 SPTBN1 SPTBN4 SPTLC1 SPTLC2 SPTY2D1 SQLE SQOR SQSTM1 SRA1 SRCAP
SREBF2 SREK1IP1 SRFBP1 SRGAP1 SRGAP3 SRP14 SRP19 SRP54 SRP68 SRP72 SRP9 SRPRB SRR SRRD SRRM1 SRRM2 SRRM3 SRRM5 SRRT SRSF1 SRSF11 SRSF2 SRSF3 SRSF4 SRSF5
SRSF7 SRSF9 SS18L2 SSB SSBP1 SSBP2 SSC4D SSH1 SSNA1 SSR1 SSR3 SSR4 SSTR2 SSU72 ST13 ST20 ST3GAL1 ST3GAL6 ST6GAL1 ST6GALNAC1 ST7 ST7L STAG1 STAG2 STAM
STAM2 STAP2 STARD13 STARD3 STARD3NL STARD4 STARD5 STARD7 STARD8 STARD9 STAT1 STAT2 STAT3 STAT6 STAU1 STEAP1 STEAP2 STEEP1 STIM1 STIMATE STIMATE-MUSTN1 STIP1 STK10 STK11 STK11IP
STK16 STK17B STK25 STK3 STK32B STK32C STK36 STK4 STMN1 STMN3 STMP1 STN1 STOML1 STOML2 STOX2 STPG1 STPG2 STRADA STRAP STRBP STRIP2 STRN STRN3 STT3B STX10
STX12 STX16 STX16-NPEPL1 STX18 STX2 STX7 STXBP3 STXBP4 STXBP5L STYK1 STYX STYXL1 SUB1 SUCLA2 SUCLG2 SUDS3 SUFU SUGCT SUGT1 SULT2B1 SULT6B1 SUMF1 SUMF2 SUMO4 SUOX
SUPT20H SUPT3H SUPT4H1 SUPT5H SUPT6H SUPT7L SUPV3L1 SURF6 SUV39H2 SVBP SVIP SWT1 SYCE2 SYCE3 SYCP2 SYDE2 SYF2 SYK SYMPK SYN1 SYN2 SYN3 SYNC SYNCRIP SYNE1
SYNGR1 SYNGR4 SYNJ1 SYNJ2 SYNJ2BP SYNJ2BP-COX16 SYNM SYNPO2 SYNRG SYP SYPL1 SYS1-DBNDD2 SYT17 SYTL1 SYTL2 SYVN1 SZRD1 TAB1 TACO1 TADA1 TAF10 TAF11 TAF12 TAF13 TAF15
TAF1B TAF1D TAF2 TAF3 TAF4B TAF5 TAF5L TAF6 TAF7 TAFA2 TAFA4 TAL1 TALDO1 TAMM41 TANC1 TANK TAOK1 TAOK2 TAP2 TAPBPL TARBP2 TARS1 TARS2 TARS3 TAS1R1
TAS2R14 TASOR2 TASP1 TATDN1 TATDN2 TATDN3 TAX1BP1 TBC1D10B TBC1D12 TBC1D13 TBC1D15 TBC1D19 TBC1D2 TBC1D20 TBC1D22A TBC1D23 TBC1D31 TBC1D32 TBC1D5 TBC1D7 TBC1D8 TBC1D9 TBCB TBCC TBCCD1
TBCD TBCE TBCEL TBCK TBK1 TBL1X TBL2 TBL3 TBP TBPL1 TBX3 TCAIM TCEA1 TCEANC2 TCERG1 TCF12 TCF25 TCF4 TCFL5 TCHP TCIM TCN2 TCP1 TCP11L1 TCP11L2
TCTA TCTN1 TCTN3 TDG TDP2 TDRD10 TDRD7 TDRKH TEAD1 TEAD2 TEC TECPR1 TECPR2 TECR TEF TEFM TEKT1 TENM3 TENT2 TENT4B TENT5A TEP1 TERF1 TERF2 TERF2IP
TESK1 TESK2 TESMIN TET1 TET3 TEX10 TEX14 TEX2 TEX22 TEX261 TEX30 TEX38 TEX9 TFAM TFAP2A TFB1M TFB2M TFDP2 TFE3 TFEB TFF3 TFG TFIP11 TFPT TFRC
TGDS TGFBR2 TGFBR3 TGS1 THADA THAP1 THAP10 THAP11 THAP12 THAP2 THAP4 THAP5 THAP6 THAP7 THAP8 THAP9 THEM4 THEM6 THNSL1 THOC1 THOC2 THOC5 THOC6 THOP1 THRAP3
THSD7B THSD8 THUMPD1 THUMPD2 THUMPD3 THYN1 TIA1 TIAL1 TICAM1 TICAM2 TIFA TIGD1 TIGD4 TIGD6 TIGD7 TIMCC TIMM10 TIMM10B TIMM13 TIMM17A TIMM21 TIMM22 TIMM29 TIMM44 TIMM50
TIMM8B TIMM9 TIMMDC1 TINCR TINF2 TIPARP TIPIN TIPRL TJAP1 TJP2 TJP3 TK1 TK2 TKFC TLCD1 TLCD3B TLE1 TLE5 TLN1 TLN2 TLR4 TM2D1 TM2D3 TM4SF1 TM7SF3
TM9SF1 TM9SF2 TM9SF4 TMA16 TMA7 TMBIM4 TMBIM6 TMCO1 TMCO6 TMED10 TMED2 TMED4 TMED5 TMED7 TMED9 TMEM101 TMEM105 TMEM106B TMEM106C TMEM116 TMEM120A TMEM120B TMEM126A TMEM126B TMEM127
TMEM128 TMEM131 TMEM134 TMEM135 TMEM141 TMEM14A TMEM14B TMEM14C TMEM164 TMEM165 TMEM167B TMEM168 TMEM169 TMEM170A TMEM170B TMEM171 TMEM175 TMEM178B TMEM179B TMEM183A TMEM184C TMEM185B TMEM186 TMEM201 TMEM203
TMEM208 TMEM209 TMEM216 TMEM217 TMEM218 TMEM222 TMEM223 TMEM230 TMEM231 TMEM232 TMEM237 TMEM238 TMEM242 TMEM245 TMEM248 TMEM250 TMEM258 TMEM259 TMEM260 TMEM263 TMEM267 TMEM33 TMEM39A TMEM41A TMEM41B
TMEM42 TMEM44 TMEM45A TMEM50B TMEM52 TMEM59 TMEM60 TMEM67 TMEM68 TMEM69 TMEM70 TMEM79 TMEM87A TMEM87B TMEM97 TMEM98 TMEM9B TMF1 TMOD3 TMPO TMPRSS12 TMTC2 TMTC3 TMTC4 TMUB2
TMX1 TMX2 TMX4 TNC TNFAIP1 TNFAIP8 TNFRSF10A TNFRSF19 TNFRSF21 TNFSF12 TNIK TNK2 TNKS2 TNNC1 TNNI3K TNPO1 TNPO2 TNPO3 TNRC6B TNRC6C TNS1 TOB1 TOB2 TOE1 TOGARAM1
TOLLIP TOM1L1 TOMM20 TOMM20L TOMM22 TOMM34 TOMM5 TOMM6 TOMM7 TOMM70 TOP1 TOP3B TOP6BL TOPBP1 TOR1A TOR1AIP1 TOR1AIP2 TOR1B TOR2A TOX TOX4 TP53 TP53BP1 TP53BP2 TP53INP1
TP53RK TPCN1 TPD52 TPD52L1 TPD52L2 TPGS2 TPK1 TPM1 TPM3 TPMT TPP1 TPP2 TPPP TPR TPRA1 TPRN TPST1 TPT1 TPX2 TRA2A TRA2B TRABD2A TRABD2B TRAF3 TRAF6
TRAF7 TRAFD1 TRAIP TRAJ6 TRAJ7 TRAK2 TRAM1 TRAM1L1 TRAM2 TRAPPC11 TRAPPC12 TRAPPC13 TRAPPC14 TRAPPC2 TRAPPC2B TRAPPC2L TRAPPC3 TRAPPC4 TRAPPC5 TRAPPC8 TRAPPC9 TRBV13 TRDMT1 TREX1 TRGV1
TRIAP1 TRIB1 TRIB3 TRIM14 TRIM21 TRIM23 TRIM24 TRIM25 TRIM3 TRIM32 TRIM33 TRIM36 TRIM37 TRIM39 TRIM4 TRIM44 TRIM46 TRIM5 TRIM52 TRIM56 TRIM62 TRIM66 TRIM68 TRIM7 TRIP11
TRIP4 TRIQK TRIR TRIT1 TRMO TRMT1 TRMT10A TRMT10C TRMT11 TRMT13 TRMT1L TRMT2A TRMT44 TRMT5 TRMT6 TRMT61B TRMU TRNAU1AP TRNP1 TRNT1 TRPC1 TRPC4AP TRPC7 TRPM4 TRPM7
TRUB1 TRUB2 TSACC TSC1 TSC2 TSC22D4 TSEN15 TSEN2 TSFM TSG101 TSHZ2 TSLIG1 TSLIG2 TSLIG3A TSLIG3B TSN TSNAX TSNAX-DISC1 TSNAXIP1 TSPAN10 TSPAN12 TSPAN13 TSPAN14 TSPAN15 TSPAN3
TSPAN33 TSPAN9 TSPO TSPYL1 TSPYL2 TSR2 TSR3 TSSC4 TSSK6 TSTD2 TTBK2 TTC1 TTC13 TTC14 TTC17 TTC19 TTC21A TTC21B TTC23 TTC23L TTC27 TTC3 TTC31 TTC32 TTC33
TTC38 TTC39A TTC39C TTC4 TTC5 TTC7A TTC8 TTF1 TTF2 TTI1 TTI2 TTL TTLL1 TTLL11 TTLL12 TTLL13 TTLL4 TTLL5 TTLL7 TTPAL TUBA1B TUBA4A TUBB TUBB2A TUBD1
TUBE1 TUBG1 TUBG2 TUBGCP3 TUBGCP5 TUBGCP6 TUFM TUFT1 TULP3 TUT1 TUT4 TUT7 TVP23B TWF1 TWF2 TWSG1 TXLNA TXN TXNDC11 TXNDC12 TXNDC15 TXNDC16 TXNDC17 TXNDC5 TXNDC9
TXNIP TXNL1 TXNL4A TXNRD1 TXNRD3 TYK2 TYSND1 TYW1B TYW3 TYW5 TZMP1 U2AF2 U2SURP UACA UBA1 UBA2 UBA3 UBA5 UBA52 UBA6 UBAC2 UBAP1 UBAP2 UBAP2L UBASH3B
UBB UBC UBE2B UBE2D1 UBE2D2 UBE2D3 UBE2D4 UBE2G1 UBE2H UBE2I UBE2J1 UBE2K UBE2L6 UBE2O UBE2Q1 UBE2R2 UBE2S UBE2V1 UBE2V2 UBE2W UBE2Z UBE3A UBE3B UBE3C UBE3D
UBE4A UBE4B UBIAD1 UBL3 UBL5 UBL7 UBN2 UBOX5 UBQLN1 UBQLN4 UBR1 UBR2 UBR4 UBR5 UBTD1 UBXN1 UBXN2A UBXN2B UBXN4 UBXN6 UBXN7 UCHL3 UCHL5 UCK1 UCK2
UCP2 UEVLD UFD1 UFL1 UFM1 UFSP1 UFSP2 UGCG UGDH UGGT1 UGGT2 UGP2 UGT1A6 UHRF2 UIMC1 ULK2 ULK4 UMAD1 UMPS UNC119B UNC13B UNC50 UNC5A UNC5B UNC79
UNC80 UNK UPF1 UPF2 UPF3A UQCC2 UQCC3 UQCC4 UQCC6 UQCR10 UQCR11 UQCRB UQCRC1 UQCRC2 UQCRH UQCRQ URB1 URB2 URGCP URM1 UROD UROS USB1 USE1 USF3
USHBP1 USO1 USP12 USP13 USP14 USP15 USP16 USP19 USP2 USP20 USP25 USP27X USP28 USP3 USP30 USP31 USP32 USP35 USP36 USP37 USP38 USP39 USP4 USP40 USP42
USP45 USP48 USP49 USP53 USP54 USP8 USP9X USPL1 UTP11 UTP15 UTP18 UTP23 UTP25 UTP3 UTP6 UTRN UXS1 VAC14 VAMP1 VAMP3 VAMP4 VAMP7 VAMP8 VANGL2 VAPA
VAPB VARS1 VARS2 VASP VAV3 VCF1 VCPIP1 VCPKMT VDAC3 VEPH1 VEZF1 VEZT VGLL4 VHL VIM VIPAS39 VIRMA VKORC1 VMA12 VMA22 VMAC VOPP1 VPS11 VPS13A VPS13B
VPS13C VPS13D VPS18 VPS25 VPS26A VPS26B VPS26C VPS29 VPS33A VPS33B VPS35 VPS35L VPS36 VPS37A VPS37B VPS45 VPS4A VPS4B VPS50 VPS51 VPS52 VPS53 VPS54 VPS72 VPS8
VRK1 VRK2 VRK3 VRTN VSIG10 VSTM2A VTA1 VTI1A VTI1B VWA7 VWA8 VWC2L WARS1 WARS2 WASF2 WASHC2A WASHC2C WASHC3 WASHC4 WASHC5 WASL WBP1 WBP1L WBP2 WBP4
WDFY1 WDFY2 WDFY3 WDHD1 WDR1 WDR11 WDR18 WDR19 WDR24 WDR25 WDR26 WDR27 WDR3 WDR31 WDR33 WDR35 WDR36 WDR37 WDR38 WDR4 WDR41 WDR43 WDR45B WDR47 WDR48
WDR53 WDR55 WDR62 WDR7 WDR70 WDR74 WDR75 WDR76 WDR81 WDR87 WDR93 WDTC1 WEE1 WFDC2 WFDC3 WHAMM WHRN WIPF2 WIPI2 WIZ WLS WNK1 WNT11 WNT2B WNT5B
WRAP53 WRN WRNIP1 WSB1 WSCD1 WTAP WWC2 WWOX WWP1 XAB2 XBP1 XKR9 XPA XPC XPNPEP3 XPO5 XPO6 XPO7 XPOT XPR1 XRCC1 XRCC2 XRCC6 XRN1 XRN2
XRRA1 XTBD1 XXYLT1 XYLB YAE1 YAP1 YARS1 YARS2 YBEY YBX2 YBX3 YDJC YEATS2 YIPF2 YIPF3 YIPF5 YJU2 YJU2B YLPM1 YOD1 YPEL1 YPEL5 YTHDC1 YTHDC2 YTHDF1
YTHDF3 YWHAB YWHAE YWHAG YWHAH YWHAQ YY1 YY1AP1 ZAR1L ZBBX ZBED11 ZBED5 ZBED6 ZBED8 ZBED8L ZBTB11 ZBTB14 ZBTB17 ZBTB18 ZBTB20 ZBTB21 ZBTB24 ZBTB26 ZBTB3 ZBTB35
ZBTB37 ZBTB38 ZBTB4 ZBTB40 ZBTB41 ZBTB43 ZBTB44 ZBTB45 ZBTB49 ZBTB6 ZC2HC1A ZC3H10 ZC3H11A ZC3H11D ZC3H13 ZC3H14 ZC3H15 ZC3H18 ZC3H3 ZC3H4 ZC3H6 ZC3H7B ZC3H8 ZC3HAV1 ZC3HAV1L
ZC3HC1 ZCCHC10 ZCCHC14 ZCCHC17 ZCCHC4 ZCCHC7 ZCCHC8 ZCCHC9 ZCWPW1 ZCWPW2 ZDHHC12 ZDHHC16 ZDHHC21 ZDHHC5 ZDHHC6 ZDHHC7 ZER1 ZFAND2A ZFAND2B ZFAND3 ZFAND4 ZFAND5 ZFAND6 ZFC3H1 ZFP1
ZFP14 ZFP2 ZFP30 ZFP36L2 ZFP37 ZFP69B ZFP82 ZFP90 ZFPL1 ZFPM2 ZFR ZFTRAF1 ZFYVE1 ZFYVE16 ZFYVE19 ZFYVE26 ZFYVE27 ZFYVE28 ZFYVE9 ZGPAT ZGRF1 ZHX1 ZHX1-C8orf76 ZHX2 ZKSCAN1
ZKSCAN2 ZKSCAN4 ZKSCAN5 ZKSCAN8 ZMAT2 ZMAT3 ZMAT5 ZMPSTE24 ZMYM1 ZMYM4 ZMYM5 ZMYM6 ZMYND11 ZMYND12 ZNF10 ZNF100 ZNF106 ZNF112 ZNF12 ZNF133 ZNF135 ZNF136 ZNF138 ZNF14 ZNF140
ZNF142 ZNF146 ZNF148 ZNF155 ZNF16 ZNF160 ZNF165 ZNF169 ZNF17 ZNF174 ZNF175 ZNF177 ZNF18 ZNF181 ZNF182 ZNF184 ZNF185 ZNF189 ZNF19 ZNF2 ZNF20 ZNF202 ZNF205 ZNF207 ZNF212
ZNF213 ZNF214 ZNF219 ZNF221 ZNF223 ZNF224 ZNF225 ZNF226 ZNF227 ZNF229 ZNF23 ZNF230 ZNF232 ZNF233 ZNF234 ZNF235 ZNF239 ZNF248 ZNF25 ZNF250 ZNF251 ZNF256 ZNF26 ZNF260 ZNF266
ZNF277 ZNF280D ZNF281 ZNF282 ZNF283 ZNF284 ZNF285 ZNF286A ZNF286B ZNF287 ZNF292 ZNF3 ZNF30 ZNF300 ZNF302 ZNF304 ZNF317 ZNF318 ZNF319 ZNF32 ZNF320 ZNF321P ZNF322 ZNF324 ZNF324B
ZNF326 ZNF329 ZNF331 ZNF334 ZNF337 ZNF33A ZNF33B ZNF345 ZNF346 ZNF347 ZNF35 ZNF350 ZNF354A ZNF354B ZNF354C ZNF37A ZNF382 ZNF383 ZNF385A ZNF391 ZNF394 ZNF397 ZNF398 ZNF407 ZNF408
ZNF410 ZNF414 ZNF420 ZNF425 ZNF426 ZNF432 ZNF438 ZNF440 ZNF441 ZNF442 ZNF443 ZNF444 ZNF446 ZNF449 ZNF45 ZNF451 ZNF454 ZNF460 ZNF461 ZNF470 ZNF483 ZNF484 ZNF485 ZNF487 ZNF488
ZNF490 ZNF491 ZNF497 ZNF500 ZNF501 ZNF502 ZNF503 ZNF507 ZNF510 ZNF511 ZNF513 ZNF514 ZNF518A ZNF524 ZNF525 ZNF527 ZNF528 ZNF529 ZNF530 ZNF540 ZNF543 ZNF547 ZNF548 ZNF549 ZNF550
ZNF554 ZNF555 ZNF558 ZNF559 ZNF561 ZNF563 ZNF564 ZNF565 ZNF566 ZNF567 ZNF568 ZNF569 ZNF57 ZNF570 ZNF571 ZNF572 ZNF573 ZNF575 ZNF576 ZNF579 ZNF580 ZNF581 ZNF582 ZNF583 ZNF584
ZNF585A ZNF585B ZNF586 ZNF589 ZNF593 ZNF594 ZNF599 ZNF607 ZNF609 ZNF610 ZNF611 ZNF613 ZNF614 ZNF615 ZNF620 ZNF621 ZNF622 ZNF624 ZNF625 ZNF625-ZNF20 ZNF627 ZNF638 ZNF644 ZNF649 ZNF653
ZNF654 ZNF655 ZNF669 ZNF670 ZNF670-ZNF695 ZNF671 ZNF672 ZNF674 ZNF677 ZNF682 ZNF684 ZNF687 ZNF696 ZNF697 ZNF699 ZNF700 ZNF701 ZNF706 ZNF709 ZNF713 ZNF718 ZNF721 ZNF724 ZNF736 ZNF74
ZNF740 ZNF746 ZNF749 ZNF750 ZNF75A ZNF75D ZNF76 ZNF763 ZNF765 ZNF768 ZNF77 ZNF770 ZNF771 ZNF775 ZNF778 ZNF780A ZNF781 ZNF783 ZNF784 ZNF785 ZNF786 ZNF79 ZNF791 ZNF793 ZNF8
ZNF800 ZNF805 ZNF808 ZNF81 ZNF813 ZNF816 ZNF821 ZNF827 ZNF829 ZNF830 ZNF835 ZNF839 ZNF84 ZNF841 ZNF843 ZNF844 ZNF846 ZNF850 ZNF852 ZNF860 ZNF862 ZNF865 ZNF875 ZNF878 ZNF879
ZNF880 ZNF891 ZNF91 ZNF92 ZNFX1 ZNHIT3 ZNHIT6 ZNRD2 ZNRF2 ZNRF3 ZRANB2 ZSCAN1 ZSCAN10 ZSCAN2 ZSCAN20 ZSCAN22 ZSCAN25 ZSCAN26 ZSCAN30 ZSCAN32 ZSCAN9 ZSWIM1 ZSWIM2 ZSWIM4 ZSWIM7
ZSWIM9 ZUP1 ZW10 ZWINT ZZEF1 ZZZ3
